Organism: Homo sapiens
Source: Harmonizome dataset Guide to Pharmacology Chemical Ligands of Receptors
Set type: ligand (chemical)
Association: receptor-ligand (chemical) associations by expert curation
Measurement: association by literature curation

Genes (7):
CATSPER1, CATSPER2, CATSPER3, CATSPER4, NR3C2, PGR, TRPC5

Set: progesterone
A C21-steroid hormone in which a pregnane skeleton carries oxo substituents at positions 3 and 20 and is unsaturated at C(4)-C(5). As a hormone, it is involved in the female menstrual cycle, pregnancy and embryogenesis of humans and other species. (Chemical Entities of Biological Interest Ontology, CHEBI_17026)
Link: http://www.guidetopharmacology.org/GRAC/LigandDisplayForward?ligandId=2377
